# RPMI-2650

Organism: Homo sapiens
Source: Harmonizome dataset GDSC Cell Line Gene Expression Profiles
Set type: cell line
Association: gene-cell line associations by differential expression of gene across cell lines
Measurement: gene expression by microarray

Human nasal septum squamous cell carinoma cell line; established from the pleural effusion of a 52-year-old man with anaplastic squamous cell carcinoma of the nasal septum in 1962. (BRENDA Tissue and Enzyme Source Ontology, BTO_0004205)

High expression (342):
RAD21, CHD3, FBXO38, APLNR, PLXNA2, SSX2IP, HHAT, GNG5, PJA1, SLC4A4, ZBTB20, WDR25, PRKACB, DLX4, PNOC, AQP1, P2RY14, SPINK5, HRH3, TBL1Y, ZNF423, DLGAP1, P2RY13, PDE4B, TBX1,
BNC2, EGR3, XPA, HOXC11, DACH1, PREP, SIRT3, TRHDE, EHBP1, DNASE2B, IGF1R, THRA, CIRBP, SCN11A, ZMYND8, NRXN1, HIVEP1, HOXC10, DOCK9, PITX1, RAD51B, ABCA4, ECEL1, PCYT1B, PDE4D,
FAM107A, SLC14A2, SLC25A21, HAUS7, TMEM100, BCOR, TSPYL2, ARF1P1, PDZRN3, EDN3, GTF2H4, APEX1, TLN2, ARID5B, DLX5, CDKAL1, HSD17B2, CD200, NISCH, DLK1, KCND2, NPAS3, ARID1A, SLC7A8, PDCD1,
ZBTB22, FHIT, FOXA2, RPS6KA2, GNAS, EIF3L, IRS4, LARS2, P2RX3, NIPSNAP1, HCG18, LY6G6D, GTF2F1, DLX6, PABPN1, CLCNKB, EFNB1, CLIC5, EDN2, AQP8, FOXN1, GABBR1, ST7L, EDAR, NOTCH1,
DCTN2, PAIP1, RGS11, PDC, PLXNA1, CHRNA10, SMARCD3, CNGB3, RPS9, RAD9A, MEG3, CAPN9, FZD2, MID1IP1, GABRG3, MGP, LOC650293, DYNC1I1, HOXC4, GABRR1, PYGO1, BICRAL, CLXN, ZFHX3, ZFP2,
FHIP2B, SEC14L3, TSHB, FGF6, RPL3, HTR1A, FGF8, HSPA8, RBKS, PTPA, SNED1, CRELD2, RBM5, SOCS2, DHX35, NONO, DDX17, DRC3, TAC3, CHRNB3, EDN1, C1QL1, NKX2-8, PRKCE, AASS,
EHMT2, AMH, KCNH1, GPX5, CYP2D6, NR2E3, ZNF638, NPEPL1, KMT2D, DDAH2, PTH, KCNA5, OR52A1, GPR87, GPC4, PPP3CB, FAM234B, MATR3, EIF3D, POMC, PRRC2B, IP6K2, F13B, RAD54L2, GUCY1B2,
F7, FKRP, ATP1B4, SEMA3F, SMARCC2, SMARCD1, FLJ11710, HSPB2, PPEF2, SALL2, CRADD, PHF2, GJA3, SETD1B, SSTR2, SORBS3, DEFA6, S1PR2, RPL12, ITIH2, SSTR5, CDH11, AKAP3, MEX3D, TRAC,
LILRP2, CNOT7, TLE6, CRH, RPLP0, ZNF629, CDK5RAP3, TUBGCP4, ART1, CA14, DNAI4, RPL23A, YWHAQ, DEPDC5, RGS5, DGCR6L, APBB3, RAF1, ITPRID2, SPATA1, GC, ATP5F1A, ZKSCAN7, BRD3, DBN1,
REST, ZNF710, CORT, BCAM, SLIT3, CUEDC1, OGG1, USP47, RBMX, MSH3, E2F3, SYN3, AQP6, TRIM46, FRAT1, HECW1, SCN7A, FOXJ1, CDON, MSI1, RRS1, CAMTA1, ZNF428, TRIM5, RPL32,
TRIM33, WDR13, ARHGAP35, ZFR2, HYAL2, APTX, ZNF576, H2AJ, ZNF219, KIRREL1, RBM15B, FBRS, GPATCH8, TPR, WBP11, CPNE7, PRX, RPL17, PPP1R10, PLXNB1, HABP2, BICRA, LRRC49, GPR45, TFDP3,
PHF21A, NTNG1, HYOU1, PGM5, IFT140, OR2J2, CEP68, APAF1, SPACA1, ERMAP, CFP, RPL41, GRM4, CEND1, CEP170B, CXCL14, CDX4, SLC6A16, GABRB2, ADORA3, SSBP3, SETD1A, GCLC, MMP11, HOXC6,
EEF1A1, BMP2, CDH22, ZNF606, SLC13A3, COL26A1, BGN, FBXW12, DIXDC1, SST, RPL18, TCF7L1, ZIC4, NOP53, ZFHX2, NGB, BAZ2B, TCF25, CTRL, CAMLG, SLC35A1, USP27X, MRPL41, PFKM, RUFY3,
MUSK, ZNF221, BCL9, OGDHL, ATF6B, TRA, ASAP3, PLD2, PRMT7, CLCN2, SAP30, AOAH, APBB2, EFNB3, PAX9, GDI2, GNB3

Low expression (125):
- HUS1 (HUS1 checkpoint clamp component)
- NUDT9 (nudix hydrolase 9)
- ATP5MC2 (ATP synthase membrane subunit c locus 2)
- REPIN1 (replication initiator 1)
- NOP10 (NOP10 ribonucleoprotein)
- DERL1 (derlin 1)
- TAOK3 (TAO kinase 3)
- DNAJC1 (DnaJ heat shock protein family (Hsp40) member C1)
- SMARCE1 (SWI/SNF related BAF chromatin remodeling complex subunit E1)
- COMT (catechol-O-methyltransferase)
- RP2 (RP2 activator of ARL3 GTPase)
- KLHL7 (kelch like family member 7)
- SLC35H1 (solute carrier family 35 member H1)
- TRADD (TNFRSF1A associated via death domain)
- TIPARP (TCDD inducible poly(ADP-ribose) polymerase)
- SYNGR2 (synaptogyrin 2)
- KLHL12 (kelch like family member 12)
- CASP8 (caspase 8)
- GGTLC1 (gamma-glutamyltransferase light chain 1)
- SMC6 (structural maintenance of chromosomes 6)
- C1GALT1 (core 1 synthase, glycoprotein-N-acetylgalactosamine 3-beta-galactosyltransferase 1)
- STK17B (serine/threonine kinase 17b)
- SNAP29 (synaptosome associated protein 29)
- B3GNT2 (UDP-GlcNAc:betaGal beta-1,3-N-acetylglucosaminyltransferase 2)
- GLUD2 (glutamate dehydrogenase 2)
- TTC31 (tetratricopeptide repeat domain 31)
- MAPK9 (mitogen-activated protein kinase 9)
- GCC1 (GRIP and coiled-coil domain containing 1)
- RMDN1 (regulator of microtubule dynamics 1)
- SAR1B (secretion associated Ras related GTPase 1B)
- H4C8 (H4 clustered histone 8)
- LSM14B (LSM family member 14B)
- JTB (jumping translocation breakpoint)
- MRPL35 (mitochondrial ribosomal protein L35)
- C1D (C1D nuclear receptor corepressor)
- OAS1 (2'-5'-oligoadenylate synthetase 1)
- CD164 (CD164 molecule)
- DNAJA2 (DnaJ heat shock protein family (Hsp40) member A2)
- FRS3 (fibroblast growth factor receptor substrate 3)
- ARPC5 (actin related protein 2/3 complex subunit 5)
- NFATC1 (nuclear factor of activated T cells 1)
- PCOLCE2 (procollagen C-endopeptidase enhancer 2)
- SNUPN (snurportin 1)
- PXN (paxillin)
- ALDH1A3 (aldehyde dehydrogenase 1 family member A3)
- SATB2 (SATB homeobox 2)
- HCCS (holocytochrome c synthase)
- CCDC9 (coiled-coil domain containing 9)
- KIAA0586 (KIAA0586)
- PXMP4 (peroxisomal membrane protein 4)
- SRGAP2 (SLIT-ROBO Rho GTPase activating protein 2)
- ERCC6 (ERCC excision repair 6, chromatin remodeling factor)
- TGFB1 (transforming growth factor beta 1)
- P2RX4 (purinergic receptor P2X 4)
- SYPL1 (synaptophysin like 1)
- QSER1 (glutamine and serine rich 1)
- TDRD7 (tudor domain containing 7)
- UCHL3 (ubiquitin C-terminal hydrolase L3)
- HTATIP2 (HIV-1 Tat interactive protein 2)
- TPK1 (thiamin pyrophosphokinase 1)
- NEUROD4 (neuronal differentiation 4)
- SLC12A6 (solute carrier family 12 member 6)
- PCYT1A (phosphate cytidylyltransferase 1A, choline)
- BHLHE41 (basic helix-loop-helix family member e41)
- HTR1F (5-hydroxytryptamine receptor 1F)
- AFF1 (ALF transcription elongation factor 1)
- MAP3K5 (mitogen-activated protein kinase kinase kinase 5)
- LGALS3BP (galectin 3 binding protein)
- RABIF (RAB interacting factor)
- RAP1A (RAP1A, member of RAS oncogene family)
- IL15 (interleukin 15)
- GOLT1B (golgi transport 1B)
- IRAK1 (interleukin 1 receptor associated kinase 1)
- LRCH1 (leucine rich repeats and calponin homology domain containing 1)
- CHORDC1 (cysteine and histidine rich domain containing 1)
- NFIL3 (nuclear factor, interleukin 3 regulated)
- MRPL34 (mitochondrial ribosomal protein L34)
- ZDHHC14 (zDHHC palmitoyltransferase 14)
- GDF11 (growth differentiation factor 11)
- BCL6 (BCL6 transcription repressor)
- MRPL17 (mitochondrial ribosomal protein L17)
- TMEM62 (transmembrane protein 62)
- PCBP1 (poly(rC) binding protein 1)
- NOL3 (nucleolar protein 3)
- GLA (galactosidase alpha)
- B4GALT1 (beta-1,4-galactosyltransferase 1)
- SLC1A5 (solute carrier family 1 member 5)
- APOL6 (apolipoprotein L6)
- GPR85 (G protein-coupled receptor 85)
- SPAG1 (sperm associated antigen 1)
- EIF2S2 (eukaryotic translation initiation factor 2 subunit beta)
- ETNK1 (ethanolamine kinase 1)
- ATP6V1C1 (ATPase H+ transporting V1 subunit C1)
- GFPT2 (glutamine--fructose-6-phosphate transaminase 2)
- TMEM38B (transmembrane protein 38B)
- BHLHE40 (basic helix-loop-helix family member e40)
- ZNF668 (zinc finger protein 668)
- CD300A (CD300a molecule)
- RELB (RELB proto-oncogene, NF-kB subunit)
- PELO (pelota mRNA surveillance and ribosome rescue factor)
- PPP3CA (protein phosphatase 3 catalytic subunit alpha)
- SLC38A2 (solute carrier family 38 member 2)
- COASY (Coenzyme A synthase)
- QPCT (glutaminyl-peptide cyclotransferase)
- MYO1E (myosin IE)
- SMUG1 (single-strand-selective monofunctional uracil-DNA glycosylase 1)
- STX4 (syntaxin 4)
- TPST2 (tyrosylprotein sulfotransferase 2)
- NPAS2 (neuronal PAS domain protein 2)
- ADAM10 (ADAM metallopeptidase domain 10)
- NFKBIE (NFKB inhibitor epsilon)
- TMEM70 (transmembrane protein 70)
- CUTC (cutC copper transporter)
- PRAMEF5 (PRAME family member 5)
- PLOD3 (procollagen-lysine,2-oxoglutarate 5-dioxygenase 3)
- MKNK1 (MAPK interacting serine/threonine kinase 1)
- WDR44 (WD repeat domain 44)
- CCT5 (chaperonin containing TCP1 subunit 5)
- ELOC (elongin C)
- MYEF2 (myelin expression factor 2)
- RHOG (ras homolog family member G)
- UBA7 (ubiquitin like modifier activating enzyme 7)
- SERP1 (stress associated endoplasmic reticulum protein 1)
- SERINC3 (serine incorporator 3)
- LIPT1 (lipoyltransferase 1)
